Organism: Canis lupus familiaris
Source: Gene Ontology annotations
Aspect: biological process
Evidence codes: IEA electronic annotation

Genes annotated directly (3):
- DHH (desert hedgehog signaling molecule): involved in, IEA
- IHH (Indian hedgehog signaling molecule): involved in, IEA
- SHH (sonic hedgehog signaling molecule): involved in, IEA

GO term: intein-mediated protein splicing
The removal of an internal amino acid sequence (an intein) from a protein during protein maturation; the excision of inteins is precise and the N- and C-terminal exteins are joined by a normal peptide bond. Protein splicing involves 4 nucleophilic displacements by the 3 conserved splice junction residues.
Identifier: GO:0016539
Parent terms: is a protein splicing
